Gene list: NUP160
Species: Homo sapiens
Database: Enrichr library huMAP
Set type: proteins that physically interact with the named protein or belong to its complex
Resource: http://proteincomplexes.org/

Genes (10):
- GLE1 (GLE1 RNA export mediator)
- NUP107 (nucleoporin 107)
- NUP133 (nucleoporin 133)
- NUP153 (nucleoporin 153)
- NUP210 (nucleoporin 210)
- NUP35 (nucleoporin 35)
- NUP43 (nucleoporin 43)
- SMPD4 (sphingomyelin phosphodiesterase 4)
- SUMO1 (small ubiquitin like modifier 1)
- TMEM214 (transmembrane protein 214)
